Organism: Drosophila melanogaster
Source: FlyEnrichr library GO Biological Process GeneRIF
Set type: genes linked to the term through PubMed papers that mention both

Genes (18):
- ban
- vtd (verthandi)
- Sulf1 (Sulfated)
- so (sine oculis)
- eya (eyes absent)
- san (separation anxiety)
- dsh (dishevelled)
- dap (dacapo)
- Cdk1 (Cyclin-dependent kinase 1)
- AGO1 (Argonaute-1)
- E2f1 (E2F transcription factor 1)
- Nek2 (Nek2)
- hb (hunchback)
- p115 (p115)
- Su(var)205 (Suppressor of variegation 205)
- cg (combgap)
- Mcm10 (Minichromosome maintenance 10)
- Dcr-1 (Dicer-1)

Set: regulation of mitotic cell cycle (GO:0007346)
